GO term: positive regulation of mitotic actomyosin contractile ring assembly
Species: Nakaseomyces glabratus CBS 138
Database: Gene Ontology annotations
Description: Any process that activates or increases the frequency, rate or extent of mitotic actomyosin contractile ring assembly.
Identifier: GO:1903501
Synonyms: positive regulation of actomyosin contractile ring assembly involved in cytokinesis after mitosis; positive regulation of contractile ring assembly involved in mitotic cytokinesis; positive regulation of cytokinesis, actomyosin contractile ring assembly involved in mitotic cytokinesis; positive regulation of mitotic cytokinesis, actomyosin contractile ring assembly; up regulation of actomyosin contractile ring assembly involved in cytokinesis after mitosis; up regulation of contractile ring assembly involved in mitotic cytokinesis
Parent terms: is a positive regulation of mitotic cytokinetic process; is a regulation of mitotic actomyosin contractile ring assembly; is a positive regulation of cytokinesis, actomyosin contractile ring assembly
Regulates: positively regulates mitotic actomyosin contractile ring assembly
Aspect: biological process
Evidence codes: IEA electronic annotation

Genes annotated directly (1):
- CAGL0G03047g: acts upstream of or within, IEA
